negative regulation of dopaminergic neuron differentiation
Rattus norvegicus, Gene Ontology annotations

Any process that stops, prevents or reduces the frequency, rate or extent of dopaminergic neuron differentiation.

Identifier: GO:1904339
Synonyms: down regulation of dopaminergic neuron differentiation; down-regulation of dopaminergic neuron differentiation; downregulation of dopaminergic neuron differentiation
Parent terms: is a negative regulation of neuron differentiation; is a regulation of dopaminergic neuron differentiation
Regulates: negatively regulates dopaminergic neuron differentiation
Aspect: biological process
Evidence codes: IEA electronic annotation; IMP mutant phenotype; ISO sequence orthology

Genes annotated directly (3):
- Gsk3b (glycogen synthase kinase 3 beta): involved in, IMP PMID:15522889
- Shh (sonic hedgehog signaling molecule): involved in, ISO
- Wnt3a (Wnt family member 3A): involved in, IEA; ISO
